GO term: DNA-templated transcription initiation
Species: Canis lupus familiaris
Database: Gene Ontology annotations
Description: The initial step of transcription, consisting of the assembly of the RNA polymerase preinitiation complex (PIC) at a gene promoter, as well as the formation of the first few bonds of the RNA transcript. Transcription initiation includes abortive initiation events, which occur when the first few nucleotides are repeatedly synthesized and then released, and ends when promoter clearance takes place.
Identifier: GO:0006352
Synonyms: DNA-dependent RNA polymerase complex assembly at promoter; DNA-dependent transcription, initiation; DNA-templated transcription, initiation; initiation of DNA-dependent transcription; initiation of transcription, DNA-dependent
Parent terms: is a RNA biosynthetic process; part of DNA-templated transcription
Child terms with annotated genes: DNA-templated transcriptional start site selection (1); transcription initiation at RNA polymerase I promoter (8); transcription initiation at RNA polymerase II promoter (103); transcription initiation at RNA polymerase III promoter (20); transcription initiation at mitochondrial promoter (4); transcription preinitiation complex assembly (32)
Aspect: biological process
Evidence codes: IBA biological aspect of ancestor; IEA electronic annotation

Genes annotated directly: involved in, IEA (21):
- TAF4 (TATA-box binding protein associated factor 4)
- POLR2D (RNA polymerase II subunit D)
- A0A8I3NBW8
- BRF1 (BRF1 RNA polymerase III transcription initiation factor subunit)
- BRF2 (BRF2 RNA polymerase III transcription initiation factor subunit)
- POLR3H (RNA polymerase III subunit H)
- A0A8I3N4M9
- TAF12 (TATA-box binding protein associated factor 12)
- TAF7 (TATA-box binding protein associated factor 7)
- POLR1F (RNA polymerase I subunit F)
- CRCP (CGRP receptor component)
- POLR2G (RNA polymerase II subunit G)
- TAF9B (TATA-box binding protein associated factor 9b)
- TAF4B (TATA-box binding protein associated factor 4b)
- TAF10 (TATA-box binding protein associated factor 10)
- A0A8I3RZF2
- TAF9 (TATA-box binding protein associated factor 9)
- NCOA6 (nuclear receptor coactivator 6)
- TAF1 (TATA-box binding protein associated factor 1)
- TAF5 (TATA-box binding protein associated factor 5)
- TAF6 (TATA-box binding protein associated factor 6)

Genes annotated directly: involved in, IEA; IBA (6):
A0A8I3NVB7, A0A8I3PPQ0, GTF2B, TBP, TBPL1, TBPL2

Further genes annotated to more specific terms (114):
MACROH2A1, POLR1C, GTF2H4, GTF3C6, ZNHIT1, TAF1C, GTF3C1, GTF2H1, MAZ, TAF7L, GTF2E1, EGR1, MNAT1, CAVIN1, SPI1, POLR2I, GTF3C3, POLR2E, GTF2F1, TAF1B, PPP2CA, A0A8I3N710, TAF2, GTF2A1, ERCC3,
GTF2E2, INTS12, RRN3, A0A8I3PF49, INTS2, ATAD2, ARID5B, GTF2H5, A0A8I3RRI1, MED8, A0A8I3PV02, INTS8, A0A8I3S9Z7, POLR3A, POLR3D, KAT7, A0A8I3N2N4, GTF3C4, POLR2L, APOBEC2, RBBP5, DPY30, BDP1, PHF2, LOC478089,
INTS3, TFAM, SNAPC5, TAF6L, AICDA, MEN1, INTS13, A0A8I3RYZ5, SMARCB1, INTS1, PADI2, POLR2H, ATAD2B, INTS15, TRMT112, SMARCD1, CCNH, A0A8I3PE00, A0A8I3PPJ5, NFKBIZ, TET2, A0A8I3PFZ0, CTCFL, POLRMT, MYOCD,
INTS5, INTS11, POLR3B, GTF2A1L, ESR1, GTF2A2, WBP2, A0A8I3P2I6, GTF2F2, VPS72, RBM14, POLR1G, OGG1, GTF3C5, INTS14, SPHK2, POLR3C, ATF2, CDK7, INTS9, DR1, KDM5A, EP300, GTF3C2, KMT2A,
TFB2M, TAF3, TAF8, TFB1M, INTS7, A0A8I3PNX4, A0A8I3PNV4, TAF11, POLR3F, POLR3E, GTF2H3, A0A8I3QAI9, TET1, KAT8
